Cell type: Ciliated cells
Species: Mus musculus
Database: PanglaoDB
Organ: Lungs
Germ layer: Endoderm

Canonical markers (3):
Tubb4b, Foxj1, Sec14l3

Other markers (15):
- Appl2 (adaptor protein, phosphotyrosine interaction, PH domain and leucine zipper containing 2)
- Atp5mk (ATP synthase membrane subunit k)
- Ccdc17 (coiled-coil domain containing 17)
- Ccdc181 (coiled-coil domain containing 181)
- Ccdc39 (coiled-coil domain containing 39)
- Ces1d (carboxylesterase 1D)
- Cimap1b (ciliary microtubule associated protein 1B)
- Cyp2s1 (cytochrome P450, family 2, subfamily s, polypeptide 1)
- Drc12 (dynein regulatory complex subunit 12)
- Dynlt1c (dynein light chain Tctex-type 1C)
- Fam161a (family with sequence similarity 161, member A)
- Fam177a (family with sequence similarity 177, member A)
- Lrrc23 (leucine rich repeat containing 23)
- Scgb1a1 (secretoglobin, family 1A, member 1)
- Tmem212 (transmembrane protein 212)
